Hypoplasia of teeth
Homo sapiens, Human Phenotype Ontology gene annotations

Developmental hypoplasia of teeth.

Identifier: HP:0000685
Synonyms: Hypoplastic teeth
Parent terms: is a Abnormality of dental structure
Child terms with annotated genes: Enamel hypoplasia (110); Hypoplasia of the tooth germ (1)

Genes with this phenotype in their diseases (34):
- SMCHD1 (structural maintenance of chromosomes flexible hinge domain containing 1): arhinia, choanal atresia, and microphthalmia (OMIM:603457, 9/40)
- PAX9 (paired box 9): Oligodontia (ORPHA:99798, occasional)
- SLC12A2 (solute carrier family 12 member 2): Kilquist syndrome (OMIM:619080, 1/1)
- GREM2 (gremlin 2, DAN family BMP antagonist): Oligodontia (ORPHA:99798, occasional)
- PPP1R15B (protein phosphatase 1 regulatory subunit 15B): Primary microcephaly-mild intellectual disability-young-onset diabetes syndrome (ORPHA:391408, occasional)
- LMNA (lamin A/C): mandibuloacral dysplasia with type A lipodystrophy (OMIM:248370)
- ZMPSTE24 (zinc metallopeptidase STE24): mandibuloacral dysplasia with type B lipodystrophy (OMIM:608612)
- IFT43 (intraflagellar transport 43): cranioectodermal dysplasia 3 (OMIM:614099, 1/2)
- FLNA (filamin A): Terminal osseous dysplasia-pigmentary defects syndrome (ORPHA:88630, occasional)
- MSX1 (msh homeobox 1): Oligodontia (ORPHA:99798, occasional)
- WNT10A (Wnt family member 10A): Autosomal recessive hypohidrotic ectodermal dysplasia (ORPHA:248, very frequent); Oligodontia (ORPHA:99798, occasional)
- FGFR1 (fibroblast growth factor receptor 1): Oligodontia (ORPHA:99798, occasional)
- CSTB (cystatin B): Autosomal recessive hypohidrotic ectodermal dysplasia (ORPHA:248, very frequent)
- TRMT10A (tRNA methyltransferase 10A): Primary microcephaly-mild intellectual disability-young-onset diabetes syndrome (ORPHA:391408, occasional)
- EDARADD (EDAR associated via death domain): Autosomal recessive hypohidrotic ectodermal dysplasia (ORPHA:248, very frequent); Oligodontia (ORPHA:99798, occasional)
- HECTD4 (HECT domain E3 ubiquitin protein ligase 4): neurodevelopmental disorder with seizures, spasticity, and complete or partial agenesis of the corpus callosum (OMIM:620250, 1/7)
- WNT10B (Wnt family member 10B): Oligodontia (ORPHA:99798, occasional)
- EDA (ectodysplasin A): Oligodontia (ORPHA:99798, occasional)
- SEC23A (SEC23 homolog A, COPII component): Craniolenticulosutural dysplasia (ORPHA:50814, very frequent); craniolenticulosutural dysplasia (OMIM:607812)
- RECQL4 (RecQ like helicase 4): Rothmund-Thomson syndrome type 2 (OMIM:268400, 2/2)
- RAP1B (RAP1B, member of RAS oncogene family): thrombocytopenia 11 with multiple congenital anomalies and dysmorphic facies (OMIM:620654, 1/5)
- ERCC6 (ERCC excision repair 6, chromatin remodeling factor): Cockayne syndrome type 2 (OMIM:133540)
- EDAR (ectodysplasin A receptor): Autosomal recessive hypohidrotic ectodermal dysplasia (ORPHA:248, very frequent)
- SUMO1 (small ubiquitin like modifier 1): Oligodontia (ORPHA:99798, occasional)
- GJA1 (gap junction protein alpha 1): oculodentodigital dysplasia, autosomal recessive (OMIM:257850)
- TGFA (transforming growth factor alpha): Oligodontia (ORPHA:99798, occasional)
- ENPP1 (ectonucleotide pyrophosphatase/phosphodiesterase 1): hypophosphatemic rickets, autosomal recessive, 2 (OMIM:613312)
- NEK1 (NIMA related kinase 1): Orofaciodigital syndrome type 2 (ORPHA:2751, frequent)
- LRP6 (LDL receptor related protein 6): Oligodontia (ORPHA:99798, occasional)
- ERCC8 (ERCC excision repair 8, CSA ubiquitin ligase complex subunit): Cockayne syndrome type 1 (OMIM:216400)
- C12orf57 (chromosome 12 open reading frame 57): temtamy syndrome (OMIM:218340)
- IRF6 (interferon regulatory factor 6): Oligodontia (ORPHA:99798, occasional)
- KIF7 (kinesin family member 7): acrocallosal syndrome (OMIM:200990, 1/59)
- MPLKIP (M-phase specific PLK1 interacting protein): trichothiodystrophy 4, nonphotosensitive (OMIM:234050, occasional)

Further genes annotated to more specific terms (95):
AARS1, AIRE, ALDH3A2, AMBN, AMELX, ATR, C1R, C1S, CARS1, CEP152, CHD3, CLDN1, CLDN16, COG6, COL17A1, COL7A1, CREBBP, CTBP1, CTSK, CYP27B1, CYP2R1, DBR1, DDX59, DLX3, DNAJC21,
EP300, ERCC1, ERCC2, ERCC3, ERCC4, FAM20C, FBXO28, FGF10, FGFR2, FGFR3, FLNB, FOSL2, GALNT3, GNAS, GNB2, GRHL2, GTF2E2, GTF2H5, HLA-DQA1, HLA-DQB1, IFIH1, IFT122, IRX5, ITGA6, ITGB4,
ITGB6, KCNJ2, KRT14, KRT5, LAMA3, LAMB3, LAMC2, LMX1B, LONP1, LRP4, MMP1, MYH3, NECTIN4, NF1, NSD1, NUP133, OCRL, ODAPH, OFD1, PAK2, PCNT, PEX1, PGAP1, PIK3C2A, PLEC,
POLD3, PORCN, PTDSS1, RHOA, RNF113A, ROGDI, RUNX2, SATB1, SCUBE3, SLC10A7, SLC35A2, SMARCA2, SMOC2, SP6, STX16, TARS1, TP63, TRIM37, TTC7A, VDR
